# Thyroid_Eszlinger06_85genes

Organism: Homo sapiens
Source: GeneSigDB
Tissue: Thyroid
Study organism: Human
Platform: Affymetrix array (custom)
Source paper: PMID 15240595, Table2b1

TABLE 2. Gene list (Overexpressed in benign tumors)

Genes (82):
- AC010859.1
- ACO2 (aconitase 2)
- AKR1C3 (aldo-keto reductase family 1 member C3)
- ALDOA (aldolase, fructose-bisphosphate A)
- ANGPT1 (angiopoietin 1)
- ATOX1 (antioxidant 1 copper chaperone)
- ATP5MC1 (ATP synthase membrane subunit c locus 1)
- BDH1 (3-hydroxybutyrate dehydrogenase 1)
- CA4 (carbonic anhydrase 4)
- CARTPT (CART prepropeptide)
- CCL8 (C-C motif chemokine ligand 8)
- CKB (creatine kinase B)
- CLEC3B (C-type lectin domain family 3 member B)
- COL9A3 (collagen type IX alpha 3 chain)
- CRABP1 (cellular retinoic acid binding protein 1)
- CYC1 (cytochrome c1)
- CYP27B1 (cytochrome P450 family 27 subfamily B member 1)
- DPP6 (dipeptidyl peptidase like 6)
- DYNLT1 (dynein light chain Tctex-type 1)
- EFEMP1 (EGF-like fibulin extracellular matrix protein 1)
- EIF2B2 (eukaryotic translation initiation factor 2B subunit beta)
- ELMO1 (engulfment and cell motility 1)
- ETFB (electron transfer flavoprotein subunit beta)
- FCGBP (Fc gamma binding protein)
- FCGRT (Fc gamma receptor and transporter)
- FGFR2 (fibroblast growth factor receptor 2)
- FHL1 (four and a half LIM domains 1)
- FKBP1A (FKBP prolyl isomerase 1A)
- GSTZ1 (glutathione S-transferase zeta 1)
- H1-10 (H1.10 linker histone)
- HSD17B10 (hydroxysteroid 17-beta dehydrogenase 10)
- HSD17B3 (hydroxysteroid 17-beta dehydrogenase 3)
- ID1 (inhibitor of DNA binding 1)
- IMPA2 (inositol monophosphatase 2)
- INPP5J (inositol polyphosphate-5-phosphatase J)
- IPCEF1 (interaction protein for cytohesin exchange factors 1)
- ITPR1 (inositol 1,4,5-trisphosphate receptor type 1)
- KRT85 (keratin 85)
- LIFR (LIF receptor subunit alpha)
- LRP2 (LDL receptor related protein 2)
- MATN2 (matrilin 2)
- MMP15 (matrix metallopeptidase 15)
- MT1A (metallothionein 1A)
- MT1B (metallothionein 1B)
- MT1E (metallothionein 1E)
- MT1F (metallothionein 1F)
- MT1G (metallothionein 1G)
- MT3 (metallothionein 3)
- PAX8 (paired box 8)
- PGA4 (pepsinogen A4)
- PGD (phosphogluconate dehydrogenase)
- PLA2R1 (phospholipase A2 receptor 1)
- PLCL1 (phospholipase C like 1 (inactive))
- PPIB (peptidylprolyl isomerase B)
- PPIF (peptidylprolyl isomerase F)
- PRCP (prolylcarboxypeptidase)
- PRKCQ (protein kinase C theta)
- PRKX (protein kinase cAMP-dependent X-linked catalytic subunit)
- PROC (protein C, inactivator of coagulation factors Va and VIIIa)
- PRPS1 (phosphoribosyl pyrophosphate synthetase 1)
- PTTG1 (PTTG1 regulator of sister chromatid separation, securin)
- RAG2 (recombination activating 2)
- RAP1GAP (RAP1 GTPase activating protein)
- RGS16 (regulator of G protein signaling 16)
- RNASE1 (ribonuclease A family member 1, pancreatic)
- RPL26 (ribosomal protein L26)
- SELENBP1 (selenium binding protein 1)
- SLC39A14 (solute carrier family 39 member 14)
- SNTA1 (syntrophin alpha 1)
- SORBS2 (sorbin and SH3 domain containing 2)
- SPAG5 (sperm associated antigen 5)
- SURF1 (SURF1 cytochrome c oxidase assembly factor)
- TECR (trans-2,3-enoyl-CoA reductase)
- TFF3 (trefoil factor 3)
- THBS4 (thrombospondin 4)
- TPO (thyroid peroxidase)
- TPST2 (tyrosylprotein sulfotransferase 2)
- TUFM (Tu translation elongation factor, mitochondrial)
- VLDLR (very low density lipoprotein receptor)
- WFDC2 (WAP four-disulfide core domain 2)
- ZFP36L2 (ZFP36 like 2 zinc finger CCCH-type)
- ZIM2 (zinc finger imprinted 2)
